CGE_278, allen brain
Homo sapiens, Human Reference Atlas ASCT+B tables

Located in: gray matter of forebrain
Organ: allen brain
References: Siletti, Kimberly et al. 2022. "Transcriptomic diversity of cell types across the adult human brain." bioRxiv. https://doi.org/10.1101/2022.10.12.511898; https://doi.org/10.1101/2022.10.12.511898

Gene markers (3):
CHRNA7 WIF1 DDR2
